Organism: Homo sapiens
Source: Harmonizome dataset Pathway Commons Protein-Protein Interactions
Set type: interacting protein
Association: protein-protein associations from low-throughput or high-throughput protein-protein interaction data
Measurement: association by data aggregation

Genes (5):
- HP (haptoglobin)
- CSNK2B (casein kinase 2 beta)
- PRKCA (protein kinase C alpha)
- MYH9 (myosin heavy chain 9)
- ATP4A (ATPase H+/K+ transporting subunit alpha)

Set: CD163
CD163 molecule. The protein encoded by this gene is a member of the scavenger receptor cysteine-rich (SRCR) superfamily, and is exclusively expressed in monocytes and macrophages. It functions as an acute phase-regulated receptor involved in the clearance and endocytosis of hemoglobin/haptoglobin complexes by macrophages, and may thereby protect tissues from free hemoglobin-mediated oxidative damage. This protein may also function as an innate immune sensor for bacteria and inducer of local inflammation. Alternatively spliced transcript variants encoding different isoforms have been described for this gene. [provided by RefSeq, Aug 2011] (NCBI Entrez Gene Database, 9332)
Link: http://www.ncbi.nlm.nih.gov/gene/9332
